apoptotic process
Sus scrofa, Gene Ontology annotations

A programmed cell death process which begins when a cell receives an internal (e.g. DNA damage) or external signal (e.g. an extracellular death ligand), and proceeds through a series of biochemical events (signaling pathway phase) which trigger an execution phase. The execution phase is the last step of an apoptotic process, and is typically characterized by rounding-up of the cell, retraction of pseudopodes, reduction of cellular volume (pyknosis), chromatin condensation, nuclear fragmentation (karyorrhexis), plasma membrane blebbing and fragmentation of the cell into apoptotic bodies. When the execution phase is completed, the cell has died.

Identifier: GO:0006915
Synonyms: apoptotic cell death; apoptotic programmed cell death; programmed cell death by apoptosis
Parent terms: is a programmed cell death
Child terms with annotated genes: inflammatory cell apoptotic process (1); apoptotic mitochondrial changes (27); muscle cell apoptotic process (2); myeloid cell apoptotic process (1); glial cell apoptotic process (1); anoikis (3); neuron apoptotic process (18); leukocyte apoptotic process (8); endothelial cell apoptotic process (2); mesenchymal cell apoptotic process (1); apoptotic signaling pathway (141); execution phase of apoptosis (37); apoptotic process in response to mitochondrial fragmentation (1); melanocyte apoptotic process (1); apoptotic process involved in development (9); epithelial cell apoptotic process (8)
Aspect: biological process
Evidence codes: IBA biological aspect of ancestor; IEA electronic annotation; ISS sequence or structural similarity

Genes annotated directly (7):
- BAG6 (BAG cochaperone 6): involved in, IEA; ISS
- FOXO1 (forkhead box O1): involved in, ISS; IEA
- IRF1 (interferon regulatory factor 1): involved in, ISS; IEA
- NUDT2 (nudix hydrolase 2): involved in, ISS PMID:11937063
- OGT (O-linked N-acetylglucosamine (GlcNAc) transferase): involved in, IEA; ISS
- PPIA (peptidylprolyl isomerase A): involved in, ISS; IEA
- VDAC1 (voltage dependent anion channel 1): involved in, ISS

Genes annotated directly: involved in, IEA (77):
- APAF1 (apoptotic peptidase activating factor 1)
- ATF2 (activating transcription factor 2)
- BABAM2 (BRISC and BRCA1 A complex member 2)
- BAD (BCL2 associated agonist of cell death)
- BAX (BCL2 associated X, apoptosis regulator)
- BCL10 (BCL10 immune signaling adaptor)
- BCL2L1 (BCL2 like 1)
- BCL2L11 (BCL2 like 11)
- BCL2L13 (BCL2 like 13)
- BCL2L14 (BCL2 like 14)
- BCL2L2 (BCL2 like 2)
- BIRC6 (baculoviral IAP repeat containing 6)
- BMF (Bcl2 modifying factor)
- BOK (BCL2 family apoptosis regulator BOK)
- BRAT1 (BRCA1 associated ATM activator 1)
- C19orf12
- CASP8 (caspase 8)
- CIB1 (calcium and integrin binding 1)
- CIDEC (cell death inducing DFFA like effector c)
- CTSC (cathepsin C)
- CTSH (cathepsin H)
- CUL1 (cullin 1)
- CUL3 (cullin 3)
- DAP3 (death associated protein 3)
- DAPK1 (death associated protein kinase 1)
- DAPK3 (death associated protein kinase 3)
- DEDD (death effector domain containing)
- DFFB (DNA fragmentation factor subunit beta)
- DIABLO (diablo IAP-binding mitochondrial protein)
- EMP1 (epithelial membrane protein 1)
- EMP2 (epithelial membrane protein 2)
- EMP3 (epithelial membrane protein 3)
- EP300 (E1A binding protein p300)
- ERN2 (endoplasmic reticulum to nucleus signaling 2)
- FADD (Fas associated via death domain)
- FAS (Fas cell surface death receptor)
- FASLG (Fas ligand)
- FASTKD2 (FAST kinase domains 2)
- GRAMD4 (GRAM domain containing 4)
- IFI6 (interferon alpha inducible protein 6)
- IL1A (interleukin 1 alpha)
- KAT5 (lysine acetyltransferase 5)
- KDSR (3-ketodihydrosphingosine reductase)
- KREMEN1 (kringle containing transmembrane protein 1)
- MARCKS (myristoylated alanine rich protein kinase C substrate)
- MDM2 (MDM2 proto-oncogene)
- MELK (maternal embryonic leucine zipper kinase)
- MYD88 (MYD88 innate immune signal transduction adaptor)
- NKX3-1 (NK3 homeobox 1)
- NOTCH2 (notch receptor 2)
- NSG1 (neuronal vesicle trafficking associated 1)
- PAK5 (p21 (RAC1) activated kinase 5)
- PARP1 (poly(ADP-ribose) polymerase 1)
- PAWR (pro-apoptotic WT1 regulator)
- PBLD (phenazine biosynthesis like protein domain containing)
- PDCD6 (programmed cell death 6)
- PLSCR1 (phospholipid scramblase 1)
- PMAIP1 (phorbol-12-myristate-13-acetate-induced protein 1)
- PMP22 (peripheral myelin protein 22)
- POU2F2 (POU class 2 homeobox 2)
- PPARD (peroxisome proliferator activated receptor delta)
- PPP1R13B (protein phosphatase 1 regulatory subunit 13B)
- PRICKLE1 (prickle planar cell polarity protein 1)
- RB1 (RB transcriptional corepressor 1)
- RIPK1 (receptor interacting serine/threonine kinase 1)
- RIPK2 (receptor interacting serine/threonine kinase 2)
- RNF152 (ring finger protein 152)
- SAV1 (salvador family WW domain containing protein 1)
- STK4 (serine/threonine kinase 4)
- TFPT (TCF3 fusion partner)
- TNFRSF1A (TNF receptor superfamily member 1A)
- TNFRSF9 (TNF receptor superfamily member 9)
- TNFSF12 (TNF superfamily member 12)
- TP53 (tumor protein p53)
- TP53I3 (tumor protein p53 inducible protein 3)
- TP63 (tumor protein p63)
- TP73 (tumor protein p73)

Genes annotated directly: involved in, IBA; IEA (5):
- CASP3 (caspase 3)
- CASP7 (caspase 7)
- CASP9 (caspase 9)
- PLSCR3 (phospholipid scramblase 3)
- RELT (RELT TNF receptor)

Genes annotated directly: involved in, IBA (12):
AIFM1, ATCAY, BNIPL, CASP10, CASP6, CYFIP2, DDIT4, F1SV36, F1SV37, PDCD2L, TCHP, TRAF7

Genes annotated directly: involved in, IEA; IBA (4):
- CIDEA (cell death inducing DFFA like effector a)
- CIDEB (cell death inducing DFFA like effector b)
- DFFA (DNA fragmentation factor subunit alpha)
- PIDD1 (p53-induced death domain protein 1)

Further genes annotated to more specific terms (163):
A0A5G2QRP7, A0A8W4FJ75, ACVR1B, ACVR1C, AEN, AIFM2, AIFM3, ATF4, ATG3, ATM, ATN1, BAG3, BAK1, BBC3, BCL2L10, BID, BLCAP, BLOC1S2, BNIP1, BNIP3, BNIP3L, BRSK2, CAPN10, CASP8AP2, CCAR2,
CD70, CDIP1, CDKN1A, CECR2, CHAC1, CHEK2, CLEC7A, CLU, COA8, CTF1, CTSD, CYP1B1, DAB2IP, DAP, DAPL1, DAXX, DDX3X, DDX47, DELE1, DICER1, DIDO1, DMPK, DNASE1L3, DNASE2, DNASE2B,
DYRK2, E2F1, EDNRA, ENDOG, EPHA2, ERBB3, ERBB4, ERO1A, EXOG, FAM162A, FAP, FGD4, FGFR3, FNIP2, FOXL2, G0S2, GAPDH, GLI3, GSK3A, GSKIP, HIC1, HINT1, HIP1, HIP1R, HIPK1,
HIPK2, HSPD1, HTRA2, IER3, IFNG, IKBKE, IL12A, IL18, IL6, INHBA, ITGAV, ITPR1, JMY, LAPTM5, LMTK1, LOC100624226, LOC100737977, LONRF2, MAP3K5, MLLT11, MYBBP1A, MYC, NAE1, NFKBIZ, NGF,
NGFR, NME1, NODAL, NPR2, NR3C1, P2RX4, P2RX7, PDCD10, PDE3A, PDK2, PHLDA3, PML, POU4F1, PRKDC, PTGIS, PTPMT1, RHOT2, RNF41, RPS27L, RRP8, RYR2, SCRIB, SELENOK, SGPL1, SHH,
SIK1, SIX3, SLC1A1, SLIT2, SLIT3, SMAD4, SNW1, STK11, STK24, STPG1, SYK, TAOK1, TGFB1, TGFB2, TM2D1, TMEM109, TMEM117, TMEM238L, TNF, TNFRSF1B, TOP2A, TOPORS, TP53BP2, TRADD, TRPC5,
TSC2, UBE4B, VDAC2, VPS35, VPS54, XKR4, XKR6, XKR7, XKR8, ZDHHC18, ZDHHC3, ZNF622, ZPR1
